# Polyadenylation complex (CSTF1, CSTF2, CSTF3, SYMPK CPSF1, CPSF2, CPSF3)

Organism: Homo sapiens
Source: Harmonizome dataset CORUM Protein Complexes
Set type: protein complex
Association: protein-protein complex associations from curated complexes
Measurement: association by literature curation

Genes (7):
- CSTF3 (cleavage stimulation factor subunit 3)
- CSTF2 (cleavage stimulation factor subunit 2)
- CPSF3 (cleavage and polyadenylation specific factor 3)
- SYMPK (symplekin scaffold protein)
- CPSF2 (cleavage and polyadenylation specific factor 2)
- CPSF1 (cleavage and polyadenylation specific factor 1)
- CSTF1 (cleavage stimulation factor subunit 1)

Link: http://mips.helmholtz-muenchen.de/genre/proj/corum/complexdetails.html?id=1147
